Organism: Homo sapiens
Source: Enrichr library lncHUB lncRNA Co-Expression
Set type: genes whose expression correlates most with the named gene across public RNA-seq samples
Resource: https://amp.pharm.mssm.edu/lnchub/

Genes (100):
- COL6A2 (collagen type VI alpha 2 chain)
- TBATA (thymus, brain and testes associated)
- CTSV (cathepsin V)
- TMEM255B (transmembrane protein 255B)
- LAT (linker for activation of T cells)
- CD7 (CD7 molecule)
- CD3E (CD3 epsilon subunit of T-cell receptor complex)
- SLCO5A1 (solute carrier organic anion transporter family member 5A1)
- SEPTIN1 (septin 1)
- PEMT (phosphatidylethanolamine N-methyltransferase)
- P3H1 (prolyl 3-hydroxylase 1)
- SLC46A2 (solute carrier family 46 member 2)
- CD8A (CD8 subunit alpha)
- ATP6AP1L (ATPase H+ transporting accessory protein 1 like (pseudogene))
- TMEM131L (transmembrane 131 like)
- PLTP (phospholipid transfer protein)
- CD1B (CD1b molecule)
- TRPM5 (transient receptor potential cation channel subfamily M member 5)
- KRT32 (keratin 32)
- OXCT2 (3-oxoacid CoA-transferase 2)
- RUFY4 (RUN and FYVE domain containing 4)
- LCK (LCK proto-oncogene, Src family tyrosine kinase)
- FAM124A (family with sequence similarity 124 member A)
- UBASH3A (ubiquitin associated and SH3 domain containing A)
- DCDC2C (doublecortin domain containing 2C)
- GUCY2F (guanylate cyclase 2F, retinal)
- LEF1 (lymphoid enhancer binding factor 1)
- CCL25 (C-C motif chemokine ligand 25)
- GRAP2 (GRB2 related adaptor protein 2)
- SH3TC1 (SH3 domain and tetratricopeptide repeats 1)
- GAL3ST4 (galactose-3-O-sulfotransferase 4)
- CD247 (CD247 molecule)
- GAS6 (growth arrest specific 6)
- PPP2R3B (protein phosphatase 2 regulatory subunit B''beta)
- FOXN1 (forkhead box N1)
- TRAT1 (T cell receptor associated transmembrane adaptor 1)
- CCDC3 (coiled-coil domain containing 3)
- LGALS1 (galectin 1)
- C6orf58 (chromosome 6 open reading frame 58)
- CD99 (CD99 molecule (Xg blood group))
- CD2 (CD2 molecule)
- ENOX1 (ecto-NOX disulfide-thiol exchanger 1)
- CIROZ (ciliated left-right organizer protein containing ZP-N domains)
- TCF7 (transcription factor 7)
- MEIG1 (meiosis/spermiogenesis associated 1)
- PASK (PAS domain containing serine/threonine kinase)
- TBC1D10C (TBC1 domain family member 10C)
- ZBED2 (zinc finger BED-type containing 2)
- SIX2 (SIX homeobox 2)
- RASA3 (RAS p21 protein activator 3)
- CYP26B1 (cytochrome P450 family 26 subfamily B member 1)
- HDGFL2 (HDGF like 2)
- C14orf93 (chromosome 14 open reading frame 93)
- C22orf31 (chromosome 22 open reading frame 31)
- LRTM2 (leucine rich repeat transmembrane protein 2)
- CCL19 (C-C motif chemokine ligand 19)
- BEND2 (BEN domain containing 2)
- NEURL2 (neuralized E3 ubiquitin protein ligase 2)
- PLEKHO1 (pleckstrin homology domain containing O1)
- CBFA2T3 (CBFA2/RUNX1 partner transcriptional co-repressor 3)
- PTCRA (pre T cell antigen receptor alpha)
- HIC1 (HIC ZBTB transcriptional repressor 1)
- CD3D (CD3 delta subunit of T-cell receptor complex)
- ADA (adenosine deaminase)
- PITHD1 (PITH domain containing 1)
- COL6A1 (collagen type VI alpha 1 chain)
- CALML3 (calmodulin like 3)
- CD8B (CD8 subunit beta)
- CAPZB (capping actin protein of muscle Z-line subunit beta)
- LOXL1 (lysyl oxidase like 1)
- CD1A (CD1a molecule)
- USP20 (ubiquitin specific peptidase 20)
- PVRIG (PVR related immunoglobulin domain containing)
- TMIGD2 (transmembrane and immunoglobulin domain containing 2)
- PAX9 (paired box 9)
- KIAA1614 (KIAA1614)
- PSMB11 (proteasome subunit beta 11)
- PNMA8B (PNMA family member 8B)
- C4orf50 (chromosome 4 open reading frame 50)
- EMP3 (epithelial membrane protein 3 (MAM blood group))
- SH2D1A (SH2 domain containing 1A)
- CACTIN (cactin, spliceosome C complex subunit)
- CHRM4 (cholinergic receptor muscarinic 4)
- ZAP70 (zeta chain of T cell receptor associated protein kinase 70)
- GMFG (glia maturation factor gamma)
- SMG6 (SMG6 nonsense mediated mRNA decay factor)
- LAMP1 (lysosome associated membrane protein 1)
- GP1BB (glycoprotein Ib platelet subunit beta)
- FLT3LG (fms related receptor tyrosine kinase 3 ligand)
- RHBDL1 (rhomboid like 1)
- SH3RF3 (SH3 domain containing ring finger 3)
- CD1C (CD1c molecule)
- PRSS16 (serine protease 16)
- GABRA5 (gamma-aminobutyric acid type A receptor subunit alpha5)
- OR10R2 (olfactory receptor family 10 subfamily R member 2)
- NFATC1 (nuclear factor of activated T cells 1)
- BEND5 (BEN domain containing 5)
- FAM240C (family with sequence similarity 240 member C)
- CLEC1A (C-type lectin domain family 1 member A)
- PAX1 (paired box 1)

Set: LINC00565
